positive regulation of steroid hormone biosynthetic process
Rattus norvegicus, Gene Ontology annotations

Any process that increases the frequency, rate or extent of the chemical reactions and pathways resulting in the formation of steroid hormones,compounds with a 1, 2, cyclopentanoperhydrophenanthrene nucleus that act as hormones.

Identifier: GO:0090031
Parent terms: is a positive regulation of steroid biosynthetic process; is a positive regulation of hormone biosynthetic process; is a regulation of steroid hormone biosynthetic process
Child terms with annotated genes: positive regulation of glucocorticoid biosynthetic process (4); positive regulation of aldosterone biosynthetic process (3)
Aspect: biological process
Evidence codes: IDA direct assay; IMP mutant phenotype

Genes annotated directly (6):
- Igf2 (insulin-like growth factor 2): involved in, IDA PMID:17023532
- Por (cytochrome p450 oxidoreductase): involved in, IDA PMID:2495435
- Igf1r (insulin-like growth factor 1 receptor): involved in, IMP PMID:17023532
- Igf1 (insulin-like growth factor 1): involved in, IDA PMID:17023532
- Gh1 (growth hormone 1): involved in, IDA PMID:17023532
- Cyp17a1 (cytochrome P450, family 17, subfamily a, polypeptide 1): involved in, IMP PMID:19615041

Further genes annotated to more specific terms (6):
- Bmp6 (bone morphogenetic protein 6)
- Dab2 (DAB adaptor protein 2)
- Mc2r (melanocortin 2 receptor)
- Nr5a2 (nuclear receptor subfamily 5, group A, member 2)
- Pomc (proopiomelanocortin)
- Wnt4 (Wnt family member 4)
